Transcription factor: TAF1 (histone acetyltransferase)
Species: Saccharomyces cerevisiae
Database: TFLink, small- and large-scale evidence

Targets (679):
AAR2, AAT2, ADA2, ADE16, ADE5, ADH1, ADK1, ADP1, AFT1, AGE1, AIM20, AIM25, AIM29, ALA1, ALR1, AMD2, ANP1, API2, APS3, ARC15, ARC35, ARF1, ARG82, ARO3, ASC1,
ASF2, ASI1, ASN1, ATG23, ATG27, ATG31, ATG33, ATP1, ATP17, ATP2, ATP25, ATP3, ATP5, BAT1, BCK1, BFR1, BFR2, BMT5, BMT6, BNA2, BOP3, BRE5, BRP1, BUD20, BUD22,
BUD31, BUR6, CAC2, CAF40, CAR1, CBK1, CBT1, CCT2, CCT4, CCT8, CCW14, CCW22, CDC14, CDC24, CDC33, CDC39, CDC8, CHS5, CHS7, CIT1, CKA1, CLB5, CLU1, CMS1, COF1,
COG1, COG8, COP1, COR1, COX14, COX20, COX23, COX6, COX8, CRC1, CSG2, CST6, CTF18, CTK2, CTR2, CUE5, CUP2, CWC2, CWP2, CYR1, DBF20, DBP2, DBP6, DCD1, DCK1,
DCP2, DCV1, DEF1, DFR1, DHH1, DLD3, DMA1, DRS2, DSC3, DUG1, DUS3, EAF3, ECM12, ECM13, ECM33, EDC1, EDS1, EFB1, EFT1, EGD1, EGH1, ELP6, EMG1, EMW1, ENP2,
ERO1, ERP2, ERV15, EST3, FAR3, FBA1, FCF1, FES1, FLX1, FMP25, FPK1, FRE6, FRE8, FRQ1, FSF1, FUN12, FYV12, GAL11, GCD1, GCD11, GCG1, GCN4, GFD2, GIS2, GLC8,
GLD1, GLE1, GLT1, GLY1, GMC1, GNP1, GOT1, GPC1, GPM1, GPN2, GWT1, HAA1, HEM1, HEM4, HHT1, HIS2, HIT1, HKR1, HMO1, HMS2, HOG1, HPT1, HRP1, HSC82, HTA1,
HTA2, HTB2, HYM1, HYP2, IES6, ILV5, IMD2, IMD3, IMD4, INP2, IQG1, IRC13, IRC15, ISA1, ISC10, JHD2, JJJ2, KAR3, KES1, KGD1, KRE5, KTI11, LCB1, LCB3, LDB16,
LDB18, LYS9, MAD1, MCM3, MF(ALPHA)2, MGE1, MIC19, MIL1, MIP6, MIR1, MLH2, MLP1, MLP2, MLS1, MMS1, MNL1, MNT3, MOB2, MOT1, MPC2, MPO1, MPS1, MRM2, MRP13, MRPL10,
MRPL13, MRPL23, MRPL3, MRPL49, MRPS12, MRPS35, MRT4, MSD1, MSH3, MSH4, MSP1, MSS1, MTC7, MTO1, MTQ1, MUB1, MUD1, MUS81, NAB3, NAT3, NCS2, NDD1, NFU1, NHP2, NHP6A,
NIP1, NMA1, NOC4, NOG2, NOP10, NOP14, NPR3, NPT1, NRD1, NSR1, NTC20, NTF2, NTG1, NUD1, NUP120, NUP133, NUP159, NUP188, NUP2, NVJ2, OCA5, OLA1, OM14, OSH3, OST1,
OSW1, PAB1, PAC10, PAN1, PAT1, PCL1, PDC2, PDS5, PET123, PET54, PET9, PEX25, PEX27, PFS1, PFY1, PGK1, PIM1, PLM2, PMA2, PMD1, PMP3, PMR1, PMT7, POB3, POC4,
POL32, POR1, PRC1, PRE1, PRE2, PRE3, PRE4, PRE8, PRK1, PRM2, PRP22, PRP6, PRT1, PSA1, PSF1, PSH1, PTC2, PTC6, PTM1, PTP3, PTR3, PUF2, PUP1, PUP3, PYC2,
QCR7, QCR9, RAD50, RAD51, RAP1, RAS1, RBG1, RCL1, REB1, REC8, REH1, RFA2, RFT1, RGI2, RGM1, RGT1, RIP1, RKI1, RKR1, RML2, RNH203, RNP1, RPA135, RPA34, RPB10,
RPB2, RPB4, RPC17, RPC19, RPC40, RPF1, RPF2, RPL10, RPL11A, RPL11B, RPL12A, RPL12B, RPL13A, RPL13B, RPL14A, RPL14B, RPL15A, RPL16A, RPL16B, RPL17B, RPL18A, RPL19B, RPL1A, RPL1B, RPL20B,
RPL21A, RPL21B, RPL22A, RPL22B, RPL23A, RPL23B, RPL24A, RPL24B, RPL26A, RPL26B, RPL27A, RPL27B, RPL29, RPL2B, RPL3, RPL30, RPL31A, RPL31B, RPL33A, RPL33B, RPL34A, RPL34B, RPL35A, RPL35B, RPL36A,
RPL36B, RPL37A, RPL37B, RPL38, RPL39, RPL40A, RPL40B, RPL41A, RPL41B, RPL42A, RPL42B, RPL43A, RPL43B, RPL4A, RPL4B, RPL5, RPL6A, RPL6B, RPL7A, RPL7B, RPL8A, RPL8B, RPL9A, RPL9B, RPN13,
RPN3, RPN4, RPN5, RPN7, RPN8, RPN9, RPO21, RPO31, RPP0, RPP1B, RPP2A, RPP2B, RPS0A, RPS0B, RPS10A, RPS10B, RPS11A, RPS11B, RPS12, RPS13, RPS14A, RPS14B, RPS15, RPS16A, RPS16B,
RPS17A, RPS17B, RPS18A, RPS18B, RPS19A, RPS19B, RPS1A, RPS1B, RPS20, RPS21B, RPS22A, RPS23A, RPS23B, RPS24A, RPS24B, RPS25B, RPS26A, RPS27A, RPS27B, RPS28B, RPS29A, RPS3, RPS30A, RPS30B, RPS31,
RPS4A, RPS4B, RPS6A, RPS6B, RPS7B, RPS8A, RPS9A, RPS9B, RPT1, RPT2, RPT3, RPT4, RPT5, RPT6, RRB1, RRG1, RRP14, RRP15, RRP6, RRP7, RRT5, RSC4, RSM19, RSM26, RTA1,
RXT3, SAS5, SAT4, SCJ1, SCL1, SEC10, SEC13, SEC14, SEC24, SEC27, SEC3, SEC31, SEC39, SEC4, SEC59, SEC63, SEC7, SER1, SER3, SES1, SET5, SFP1, SGT2, SIS2, SKN1,
SLM4, SLM5, SLO1, SLX8, SLY1, SMC5, SMK1, SMP3, SMT3, SNA2, SNF1, SOL3, SOP4, SPC2, SPE2, SPT7, SRF1, SRO9, SRP1, SSA1, SSB1, SSB2, SSC1, SSE1, SSL2,
SSN8, STE23, STE6, STE7, STN1, STP22, SUI3, SUP35, SUP45, SUR7, SVP26, SWI1, SYH1, TAH11, TAL1, TCB1, TCM62, TDA3, TEF1, TEF4, TEM1, TEN1, TFA2, TGL2, THI20,
THI21, THI4, TIF1, TIF3, TIF34, TIF35, TIF5, TIM10, TIM21, TKL1, TKL2, TMA20, TOM70, TOM71, TOS2, TOS4, TPD3, TPI1, TRM11, TRM112, TRP2, TRP3, TRS31, TSR4, TY1A-A,
TY1A-DR2, TY1A-DR4, TY1A-DR5, TY1A-ML1, TY1A-ML2, TY1A-MR1, TY1A-NL2, TY1A-OR, TY1A-PL, TY1B-DR4, TY1B-DR5, TY1B-ML1, TY1B-ML2, TY1B-MR1, TY1B-NL2, TY1B-OR, TY1B-PL, TY2A-DR1, TY2A-DR3, TY2A-F, TY2A-OR1, TY2B-DR1, TY2B-DR3, TY2B-F, TY2B-OR1,
TY4A-J, TYW3, UBA1, UBA2, UBC1, UBC8, UBP9, UBX6, UFD4, UGA3, UGA4, UGO1, URA1, URA10, URA2, URA4, URA8, USE1, UTP10, UTP18, UTP22, UTP6, UTR5, VHS2, VMA3,
VMA6, VMA9, VOA1, VPS25, VPS53, VPS71, VPS74, VPS8, VRP1, WHI3, WSC4, YAK1, YAP1801, YCS4, YDJ1, YGK1, YKU70, YKU80, YME1, YML6, YRA1, YRB2, YRF1-6, YTH1, YTM1,
YVC1, YVH1, ZEO1, ZRT2
